# ACPP

Organism: Homo sapiens
Source: miEAA, miRTarBase mature

microRNAs (26):
hsa-miR-4731-5p hsa-miR-4524a-3p hsa-miR-548s hsa-miR-6842-5p hsa-let-7b-5p hsa-miR-5197-5p hsa-miR-320a-3p hsa-miR-320d hsa-miR-7110-5p hsa-miR-3926 hsa-miR-6752-5p hsa-miR-320b hsa-miR-4524b-3p hsa-miR-3672 hsa-miR-3973 hsa-miR-4429 hsa-miR-539-5p hsa-miR-6864-3p hsa-miR-320c hsa-miR-320e hsa-miR-548l hsa-miR-6751-5p hsa-miR-637 hsa-miR-6803-5p hsa-miR-6835-5p
hsa-miR-6881-5p
